# oxidative stress resistance: decreased (allyl alcohol)

Organism: Saccharomyces cerevisiae S288C
Source: Saccharomyces Genome Database phenotype annotations

Genes whose perturbation gives this phenotype (1):
- SOD1 (superoxide dismutase SOD1): null, classical genetics PMID:25395196

Parent terms: is a oxidative stress resistance: decreased
